Organism: Homo sapiens
Source: miEAA, GO Annotations indirect mature

microRNAs (149):
hsa-let-7a-2-3p, hsa-let-7c-3p, hsa-let-7g-3p, hsa-miR-100-5p, hsa-miR-105-5p, hsa-miR-106b-3p, hsa-miR-10b-5p, hsa-miR-125a-5p, hsa-miR-125b-5p, hsa-miR-126-3p, hsa-miR-1277-5p, hsa-miR-1281, hsa-miR-1286, hsa-miR-129-5p, hsa-miR-1303, hsa-miR-1305, hsa-miR-133b, hsa-miR-138-5p, hsa-miR-143-3p, hsa-miR-149-3p, hsa-miR-155-5p, hsa-miR-15a-5p, hsa-miR-15b-5p, hsa-miR-16-5p, hsa-miR-181a-5p,
hsa-miR-181b-5p, hsa-miR-181c-5p, hsa-miR-181d-5p, hsa-miR-182-5p, hsa-miR-184, hsa-miR-185-3p, hsa-miR-185-5p, hsa-miR-188-5p, hsa-miR-190a-3p, hsa-miR-192-3p, hsa-miR-192-5p, hsa-miR-193b-3p, hsa-miR-195-5p, hsa-miR-196b-3p, hsa-miR-196b-5p, hsa-miR-199a-3p, hsa-miR-19a-3p, hsa-miR-206, hsa-miR-22-3p, hsa-miR-2682-3p, hsa-miR-26a-1-3p, hsa-miR-26a-5p, hsa-miR-26b-5p, hsa-miR-27a-5p, hsa-miR-302a-3p,
hsa-miR-302b-3p, hsa-miR-302c-3p, hsa-miR-302d-3p, hsa-miR-30c-5p, hsa-miR-30e-3p, hsa-miR-3173-3p, hsa-miR-3191-5p, hsa-miR-324-3p, hsa-miR-324-5p, hsa-miR-326, hsa-miR-330-5p, hsa-miR-331-3p, hsa-miR-340-5p, hsa-miR-34a-5p, hsa-miR-3658, hsa-miR-365a-3p, hsa-miR-365b-3p, hsa-miR-3664-3p, hsa-miR-369-3p, hsa-miR-374a-5p, hsa-miR-374b-5p, hsa-miR-378a-3p, hsa-miR-378b, hsa-miR-378c, hsa-miR-378d,
hsa-miR-378e, hsa-miR-378f, hsa-miR-378h, hsa-miR-378i, hsa-miR-382-3p, hsa-miR-3924, hsa-miR-409-3p, hsa-miR-410-3p, hsa-miR-422a, hsa-miR-4268, hsa-miR-4271, hsa-miR-4282, hsa-miR-4448, hsa-miR-4476, hsa-miR-4477a, hsa-miR-4504, hsa-miR-451a, hsa-miR-4533, hsa-miR-4638-3p, hsa-miR-4689, hsa-miR-4711-3p, hsa-miR-4725-3p, hsa-miR-4742-3p, hsa-miR-4747-5p, hsa-miR-4757-3p,
hsa-miR-4779, hsa-miR-4796-5p, hsa-miR-484, hsa-miR-486-3p, hsa-miR-493-5p, hsa-miR-494-3p, hsa-miR-495-3p, hsa-miR-496, hsa-miR-5011-5p, hsa-miR-510-5p, hsa-miR-511-5p, hsa-miR-518c-5p, hsa-miR-5196-5p, hsa-miR-541-3p, hsa-miR-542-3p, hsa-miR-548m, hsa-miR-5692b, hsa-miR-5692c, hsa-miR-590-3p, hsa-miR-592, hsa-miR-615-3p, hsa-miR-625-3p, hsa-miR-637, hsa-miR-6503-3p, hsa-miR-654-3p,
hsa-miR-654-5p, hsa-miR-6721-5p, hsa-miR-6758-5p, hsa-miR-6764-3p, hsa-miR-6772-3p, hsa-miR-6780b-5p, hsa-miR-6781-3p, hsa-miR-6783-5p, hsa-miR-6817-3p, hsa-miR-6824-3p, hsa-miR-6830-3p, hsa-miR-6844, hsa-miR-6856-3p, hsa-miR-6856-5p, hsa-miR-6866-3p, hsa-miR-6873-3p, hsa-miR-6876-5p, hsa-miR-6891-5p, hsa-miR-708-5p, hsa-miR-7110-3p, hsa-miR-744-5p, hsa-miR-765, hsa-miR-873-5p, hsa-miR-99a-5p

microRNA set: positive regulation of endodeoxyribonuclease activity (GO:0032079)
